# multiple nuclei early emb

Organism: Caenorhabditis elegans
Source: WormBase phenotype annotations

Embryos contain more than one nucleus per cell in the inviable one- to four-cell embryo.

Genes whose perturbation gives this phenotype (108):
- air-1 (Aurora kinase): (RNAi) WBPaper00005599
- air-2 (Aurora/IPL1-related protein kinase 2): (RNAi) WBPaper00003320
- aspm-1 (Calponin-homology (CH) domain-containing protein): (RNAi) WBPaper00005599
- atad-3 (ATPase family AAA domain-containing protein 3): (RNAi) WBPaper00005599
- bir-1 (Chromosomal passenger complex protein bir-1): (RNAi) WBPaper00003470
- bub-1 (Mitotic checkpoint serine/threonine-protein kinase bub-1): (RNAi) WBPaper00004402; (RNAi) WBPaper00004811
- C17G10.13 (THAP-type domain-containing protein): (RNAi) WBPaper00005453
- ccf-1 (CCR4-NOT transcription complex subunit 7): (RNAi) WBPaper00026846
- cdc-14 (Tyrosine-protein phosphatase cdc-14): (RNAi) WBPaper00005453
- cdc-48.1 (Transitional endoplasmic reticulum ATPase homolog 1): (RNAi) WBPaper00029405
- cdc-48.2 (Transitional endoplasmic reticulum ATPase homolog 2): (RNAi) WBPaper00029405
- cdc-5L (Cell division cycle 5-like protein): (RNAi) WBPaper00005599
- cin-4 (DNA topoisomerase-like protein cin-4): (RNAi) WBPaper00005599
- cnep-1 (CTD nuclear envelope phosphatase 1 homolog): (RNAi) WBPaper00040466
- cpg-1 (Chondroitin proteoglycan 1): (RNAi) WBPaper00004886
- cpg-2 (Chondroitin proteoglycan-2): (RNAi) WBPaper00004886
- cpsf-2 (putative cleavage and polyadenylation specificity factor subunit 2): (RNAi) WBPaper00005599
- cpsf-4 (Cleavage and polyadenylation specificity factor subunit 4): (RNAi) WBPaper00005599
- cTel54X.2 (F-box domain-containing protein): (RNAi) WBPaper00004215
- cyb-1 (G2/mitotic-specific cyclin-B1): (RNAi) WBPaper00005599
- cyb-2.1 (G2/mitotic-specific cyclin-B): (RNAi) WBPaper00005599
- cyb-2.2 (Cyclin N-terminal domain-containing protein): (RNAi) WBPaper00005599
- cyb-3 (G2/mitotic-specific cyclin-B3): (RNAi) WBPaper00005599
- cye-1 (G1/S-specific cyclin-E): (RNAi) WBPaper00005599
- cyk-1 (WAPL domain-containing protein): (RNAi) WBPaper00003167
- cyk-4 (Rac GTPase-activating protein 1): (RNAi) WBPaper00005599
- cyp-31A2 (CYtochrome P450 family): (RNAi) WBPaper00005599
- dhc-1 (Dynein heavy chain, cytoplasmic): (RNAi) WBPaper00025116; (RNAi) WBPaper00004901
- dli-1 (Dynein light intermediate chain): (RNAi) WBPaper00004901
- dut-1 (dUTP diphosphatase): (RNAi) WBPaper00005599
- eftu-2 (Tr-type G domain-containing protein): (RNAi) WBPaper00005599
- F33D11.10 (RNA helicase): (RNAi) WBPaper00005599
- F56C11.5 (MARVEL domain-containing protein): (RNAi) WBPaper00004402; (RNAi) WBPaper00004811
- fbxa-6 (F-box domain-containing protein): (RNAi) WBPaper00004215
- gfat-2 (glutamine--fructose-6-phosphate transaminase (isomerizing)): (RNAi) WBPaper00005599
- gna-2 (glucosamine-phosphate N-acetyltransferase): (RNAi) WBPaper00004886
- gpr-1 (G-protein regulator 1): (RNAi) WBPaper00005599
- gpr-2 (G-protein regulator 2): (RNAi) WBPaper00005599
- hcp-4 (HoloCentric chromosome binding Protein): (RNAi) WBPaper00004402; (RNAi) WBPaper00004811
- him-10 (Kinetochore protein Nuf2 homolog): (RNAi) WBPaper00005599
- hmg-3 (FACT complex subunit ssrp1-B): (RNAi) WBPaper00005599
- K07C11.11 (ncRNA): (RNAi) WBPaper00005599
- klp-16 (Kinesin motor domain-containing protein): (RNAi) WBPaper00005599
- klp-18 (Kinesin motor domain-containing protein): (RNAi) WBPaper00005599
- knl-2 (Kinetochore null protein 2): (RNAi) WBPaper00005599; (RNAi) WBPaper00004811
- knl-3 (Kinetochore NuLl): (RNAi) WBPaper00005599
- lem-2 (LEM protein 2): (RNAi) WBPaper00033439
- lig-1 (DNA ligase 1): (RNAi) WBPaper00005599
- lin-5 (Spindle apparatus protein lin-5): (RNAi) WBPaper00005599
- lmn-1 (Lamin-1): (RNAi) WBPaper00033439
- lpin-1 (LNS2/PITP domain-containing protein): (RNAi) WBPaper00033438; (RNAi) WBPaper00033439; (RNAi) WBPaper00040466
- M03D4.4 (C2H2-type domain-containing protein): (RNAi) WBPaper00003163
- mbk-2 (Dual specificity tyrosine-phosphorylation-regulated kinase mbk-2): (allele) WBPaper00028588; (RNAi) WBPaper00005599; (RNAi) WBPaper00006085; 2 more
- mcm-3 (DNA replication licensing factor MCM3): (RNAi) WBPaper00005599
- mcm-5 (DNA replication licensing factor mcm-5): (RNAi) WBPaper00005599
- mcm-6 (DNA replication licensing factor mcm-6): (RNAi) WBPaper00005599
- mcm-7 (DNA replication licensing factor MCM7): (RNAi) WBPaper00005599
- mei-1 (Meiotic spindle formation protein mei-1): (RNAi) WBPaper00005599
- mel-28 (Protein mel-28): (RNAi) WBPaper00005599
- mesp-1 (MEiotic SPindle): (RNAi) WBPaper00005599
- mig-22 (Chondroitin sulfate synthase mig-22): (RNAi) WBPaper00024879
- ndc-80 (Kinetochore protein ndc-80): (RNAi) WBPaper00005599
- nepr-1 (Nuclear envelope phosphatase-regulatory subunit 1 homolog;Transmembrane protein 188): (RNAi) WBPaper00040466
- npp-1 (Nucleoporin Nup54 alpha-helical domain-containing protein): (RNAi) WBPaper00005599
- npr-30 (G-protein coupled receptors family 1 profile domain-containing protein): (RNAi) WBPaper00004215
- nud-1 (Nuclear migration protein nudC): (RNAi) WBPaper00005905
- ostd-1 (Dolichyl-diphosphooligosaccharide--protein glycosyltransferase subunit 2): (RNAi) WBPaper00026630
- pcn-1 (Proliferating cell nuclear antigen): (RNAi) WBPaper00005599
- plk-1 (Serine/threonine-protein kinase plk-1): (allele) WBPaper00048697; (RNAi) WBPaper00005599
- pold-1 (DNA polymerase delta catalytic subunit): (RNAi) WBPaper00005599
- pri-1 (DNA primase small subunit): (RNAi) WBPaper00005599
- pri-2 (DNA primase large subunit): (RNAi) WBPaper00005599
- ptr-2 (SSD domain-containing protein): (RNAi) WBPaper00005599; (RNAi) WBPaper00026841
- puf-3 (PUM-HD domain-containing protein): (RNAi) WBPaper00005599
- puf-5 (Pumilio domain-containing protein 5): (RNAi) WBPaper00029045
- puf-6 (Pumilio domain-containing protein 6): (RNAi) WBPaper00029045
- puf-7 (Pumilio domain-containing protein 7): (RNAi) WBPaper00029045
- pygl-1 (Alpha-1,4 glucan phosphorylase): (RNAi) WBPaper00005599
- rab-11.1 (Ras-related protein rab-11.1): (RNAi) WBPaper00028972
- rab-5 (small monomeric GTPase): (RNAi) WBPaper00028972
- ran-3 (Regulator of chromosome condensation): (RNAi) WBPaper00005599
- rfc-4 (Replication factor C subunit 4): (RNAi) WBPaper00005599
- rga-3 (Rho-GAP domain-containing protein): (RNAi) WBPaper00005599
- ribo-1 (Dolichyl-diphosphooligosaccharide--protein glycosyltransferase subunit 1): (RNAi) WBPaper00026630
- rpl-19 (Large ribosomal subunit protein eL19): (RNAi) WBPaper00004811
- rps-7 (Small ribosomal subunit protein eS7): (RNAi) WBPaper00004811
- rsa-1 (Serine/threonine-protein phosphatase 2A regulatory subunit rsa-1): (RNAi) WBPaper00005599; (RNAi) WBPaper00038214
- ruvb-2 (RuvB-like 2): (RNAi) WBPaper00005599
- sart-3 (Spliceosome associated factor 3, U4/U6 recycling protein): (RNAi) WBPaper00005599
- sas-5 (Spindle assembly abnormal protein 5): (RNAi) WBPaper00024973
- sep-1 (Separin homolog sep-1): (RNAi) WBPaper00005095
- smc-4 (Structural maintenance of chromosomes protein 4): (RNAi) WBPaper00005599
- spd-5 (Spindle-defective protein 5): (RNAi) WBPaper00005599
- spt-16 (FACT complex subunit spt-16): (RNAi) WBPaper00004811
- sqv-2 (Beta-1,3-galactosyltransferase sqv-2): (RNAi) WBPaper00026630
- sqv-5 (Chondroitin sulfate synthase sqv-5;Hexosyltransferase): (RNAi) WBPaper00005868
- sqv-6 (Xylosyltransferase sqv-6;protein xylosyltransferase): (RNAi) WBPaper00026630
- sur-6 (Serine/threonine-protein phosphatase 2A regulatory subunit sur-6): (RNAi) WBPaper00004402; (RNAi) WBPaper00004811
- syf-1 (Pre-mRNA-splicing factor SYF1): (RNAi) WBPaper00005599
- syx-4 (Putative syntaxin-4): (RNAi) WBPaper00003608
- T10B5.3 (Small-subunit processome Utp12 domain-containing protein;Utp12 domain-containing protein): (RNAi) WBPaper00005599
- tac-1 (Transforming acid coiled-coil-containing protein 1): (RNAi) WBPaper00006060
- taf-5 (Transcription initiation factor TFIID subunit 5): (RNAi) WBPaper00005599
- tbg-1 (Tubulin gamma chain): (RNAi) WBPaper00005599
- top-2 (DNA topoisomerase 2 top-2): (RNAi) WBPaper00005599
- zen-4 (Kinesin-like protein): (RNAi) WBPaper00003163
- ZK1127.5 (putative RNA 3'-terminal phosphate cyclase-like protein): (RNAi) WBPaper00005599
- zyg-11 (Early embryogenesis protein zyg-11): (RNAi) WBPaper00005599

Identifier: WBPhenotype:0001143
Parent terms: is a cell division variant; is a nuclear number defective early emb; is a multiple nuclei
